cellular biogenic amine metabolic process
Homo sapiens, miEAA, miRPathDB GO Biological process mature

microRNAs (1):
hsa-miR-6740-5p
